# Decreased neutrophil oxidative burst

Organism: Homo sapiens
Source: Human Phenotype Ontology gene annotations

Abnormal decrease of neutrophil oxidative burst, commonly measured through oxidation of dihydrorhodamine (DHR) using flow cytometry or through nitroblue tetrazolium test (NBT) using optical microscopy, upon stimulation with phorbol-12-myristate-13-acetate (PMA), E. coli or other ligands.

Genes with this phenotype in their diseases (8):
- LCP2 (lymphocyte cytosolic protein 2): immunodeficiency 81 (OMIM:619374, 1/1)
- RAC2 (Rac family small GTPase 2): neutrophil immunodeficiency syndrome (OMIM:608203, 1/1)
- CYBC1 (cytochrome b-245 chaperone 1): granulomatous disease, chronic, autosomal recessive, 5 (OMIM:618935, 3/3)
- CYBA (cytochrome b-245 alpha chain): granulomatous disease, chronic, autosomal recessive, cytochrome b-negative (OMIM:233690)
- NCF1 (neutrophil cytosolic factor 1): granulomatous disease, chronic, autosomal recessive, cytochrome b-positive, type 1 (OMIM:233700, 6/6)
- IRF8 (interferon regulatory factor 8): immunodeficiency 32B (OMIM:226990, 1/1)
- NCF2 (neutrophil cytosolic factor 2): granulomatous disease, chronic, autosomal recessive, cytochrome b-positive, type 2 (OMIM:233710, 7/7)
- CYBB (cytochrome b-245 beta chain): granulomatous disease, chronic, X-linked (OMIM:306400)

Genes in whose patients this phenotype was looked for and not seen (3):
- RNU6ATAC (RNA, U6atac small nuclear): Mendez-Johnson immunoneurologic syndrome (OMIM:621585, 0/1)
- SPPL2A (signal peptide peptidase like 2A): immunodeficiency 86 (OMIM:619549, 0/1)
- IKBKG (inhibitor of nuclear factor kappa B kinase regulatory subunit gamma): ectodermal dysplasia and immunodeficiency 1 (OMIM:300291, 0/1)

Identifier: HP:0003203
Synonyms: Decreased oxidative burst; Impaired oxidative burst; Negative NBT reduction test; Negative nitroblue tetrazolium reduction test; Reduced reactive oxygen species production in neutrophils
Parent terms: is a Abnormal neutrophil physiology
